Organism: Mus musculus
Source: miEAA, miRTarBase mature

microRNAs (10):
mmu-miR-466i-3p mmu-miR-3474 mmu-miR-342-3p mmu-miR-362-3p mmu-miR-466q mmu-miR-466f-3p mmu-miR-466o-3p mmu-miR-574-3p mmu-miR-466m-3p mmu-miR-329-3p

microRNA set: Ctif
